# Monomorphic Epitheliotropic Intestinal T-Cell Lymphoma

Organism: Homo sapiens
Source: Harmonizome dataset DisGeNET Gene-Disease Associations
Set type: disease
Association: gene-disease associations curated from genetic association studies
Measurement: genetic association by data aggregation from genome-wide association and other genetic association studies

Genes (9):
BCL2, KLRC4-KLRK1, KLRK1, LAT, MATK, NCAM1, SOAT1, SYK, TET2

Link: https://www.disgenet.org/browser/0/1/0/C3272525
